Phenotype: chemical compound accumulation: decreased (manganese cation)
Species: Candida albicans SC5314
Database: Candida Genome Database phenotype annotations
Parent terms: is a chemical compound accumulation: decreased

Genes whose perturbation gives this phenotype (2):
- SMF12 (divalent metal ion transporter): null, homozygous diploid, classical genetics, low Mn levels that do not change in response to altered iron levels PMID:39529282
- SMF13: null, homozygous diploid, classical genetics, low Mn levels that do not change in response to altered iron levels PMID:39529282
